Organism: Mus musculus
Source: miEAA, miRBase Seed family mature

microRNAs (1):
- mmu-miR-5046

microRNA set: GCUCCCG
